Organism: Homo sapiens
Source: Harmonizome
curated annotations of genes with biological processes

EIF2AK4, GCN1, IMPACT, MAP3K20 (GCN2-mediated signaling)
GATA6, GDNF, MEGF10, MEIS2, SOX15 (positive regulation of myoblast proliferation; Any process that activates or increases the frequency, rate or extent of myoblast proliferation. (Gene Ontology, GO_2000288))
MLST8, MTOR, RPTOR (positive regulation of pentose-phosphate shunt)
PCYOX1 (prenylcysteine metabolic process; The chemical reactions and pathways involving prenylcysteine, 3-methyl-2-buten-1-yl-cysteine, a derivative of the amino acid cysteine formed by the covalent addition of a prenyl residue. (Gene Ontology, GO_0030329))
BMP4, FOXH1, ISL1, LRP2, MEF2C, MESP1 (secondary heart field specification; The process that results in the delineation of a specific region of the lateral mesoderm into the area which will form the majority of the mesodermal component of the right ventricle, arterial pole (outflow tract) and venous pole (inflow tract). (Gene Ontology, GO_0003139))
FTSJ1, THADA, WDR6 (tRNA nucleoside ribose methylation; The process that results in the modification of the sugar of a nucleoside in tRNA at the 2'O position. (Gene Ontology, GO_0002128))
PRPS1L1, PRPS2, PRPSAP1, PRPSAP2, UBL4A (ribose phosphate biosynthetic process; The chemical reactions and pathways resulting in the formation of ribose phosphate, any phosphorylated ribose sugar. (Gene Ontology, GO_0046390))
PLPP6 (geranyl diphosphate metabolic process; The chemical reactions and pathways involving geranyl diphosphate, the universal precursor of the monoterpenes. (Gene Ontology, GO_0033383))
SLC5A1 (intestinal D-glucose absorption)
CSF1R, IL34, MAPK1, MAPK3, PTK2 (positive regulation of macrophage proliferation)
ACIN1, DFFB, ERN2, GPER1, TOP2A (apoptotic chromosome condensation; The compaction of chromatin during apoptosis. (Gene Ontology, GO_0030263))
WNT4 (negative regulation of male gonad development; Any process that stops, prevents, or reduces the frequency, rate or extent of male gonad development. (Gene Ontology, GO_2000019))
AFG1L, AFG3L2, OXA1L, TMEM126A (mitochondrial protein quality control)
DEGS2 (sphinganine metabolic process; The chemical reactions and pathways involving sphinganine, D-erythro-2-amino-1,3-octadecanediol. (Gene Ontology, GO_0006667))
LCT (cellobiose catabolic process)
HOXA1, MAFB (abducens nerve morphogenesis)
CMPK2, DCTD, DTYMK, DUT, TYMS (pyrimidine deoxyribonucleotide biosynthetic process; The chemical reactions and pathways resulting in the formation of a pyrimidine deoxyribonucleotide, a compound consisting of nucleoside (a pyrimidine base linked to a deoxyribose sugar) esterified with a phosphate group at either the 3' or 5'-hydroxyl group of the sugar. (Gene Ontology, GO_0009221))
LHX1 (ectoderm formation; The formation of ectoderm during gastrulation. (Gene Ontology, GO_0001705))
BUB1, BUB1B, MEIKIN, PPP2R1A, PPP2R1B (meiotic sister chromatid cohesion, centromeric; The cell cycle process in which centromeres of sister chromatids are joined during meiosis. (Gene Ontology, GO_0051754))
SIX3 (proximal/distal axis specification; The establishment, maintenance and elaboration of the proximal/distal axis. The proximal/distal axis is defined by a line that runs from main body (proximal end) of an organism outward (distal end). (Gene Ontology, GO_0009946))
CTPS1, CTPS2 (pyrimidine ribonucleoside triphosphate biosynthetic process; The chemical reactions and pathways resulting in the formation of pyrimidine ribonucleoside triphosphate, a compound consisting of a pyrimidine base linked to a ribose sugar esterified with triphosphate on the sugar. (Gene Ontology, GO_0009209))
NUDT19, NUDT7, NUDT8 (coenzyme A catabolic process; The chemical reactions and pathways resulting in the breakdown of coenzyme A, 3'-phosphoadenosine-(5')diphospho(4')pantatheine, an acyl carrier in many acylation and acyl-transfer reactions in which the intermediate is a thiol ester. (Gene Ontology, GO_0015938))
AMBP (cytochrome c metabolic process)
AXIN2, CTCF, CTNNB1 (regulation of centromeric sister chromatid cohesion; Any process that modulates the frequency, rate or extent of sister chromatid cohesion in the centromeric region of a chromosome. (Gene Ontology, GO_0070602))
AURKB, CHMP4C, E2F7, E2F8, VPS4A, ZFYVE19 (negative regulation of cytokinesis; Any process that stops, prevents, or reduces the frequency, rate or extent of the division of the cytoplasm of a cell, and its separation into two daughter cells. (Gene Ontology, GO_0032466))
KCNMA1 (smooth muscle contraction involved in micturition; The process leading to shortening and/or development of tension in the urinary bladder smooth muscle tissue involved in the expulsion urine from the body. (Gene Ontology, GO_0060083))
OSR1 (metanephric mesenchyme morphogenesis; The process in which the anatomical structures of a metanephric mesenchymal tissue are generated and organized. Metanephric mesenchyme is the tissue made up of loosely connected mesenchymal cells in the metanephros. (Gene Ontology, GO_0072133))
DLL4, PTF1A, SIX3 (regulation of neural retina development; Any process that modulates the rate, frequency, or extent of neural retina development, the progression of the neural retina over time from its initial formation to the mature structure. The neural retina is the part of the retina that contains neurons and photoreceptor cells. (Gene Ontology, GO_0061074))
IL33 (regulation of cellular defense response)
CTSL, HCAR2, IL6, IRF3, PLEKHO2 (myeloid cell apoptotic process; Any apoptotic process in a myeloid cell, a cell of the monocyte, granulocyte, mast cell, megakaryocyte, or erythroid lineage. (Gene Ontology, GO_0033028))

Collection: GO Biological Process Annotations 2025
